Td3 neuroblast
Drosophila melanogaster, FlyBase phenotype annotations (phenotypic class, or the anatomical structure affected)

Neuroblast 3 of the dorsal tritocerebrum. It displays serial homology to NB6-2 and NB7-2 (Urbach et al., 2016). It delaminates in early embryonic stage 10 (Urbach et al., 2016).

Identifier: FBbt:00005972
Parent terms: is a dorsal tritocerebral neuroblast

Genes whose perturbation gives this phenotype (1):
- vnd (ventral nervous system defective): vnd<6> (embryonic stage 11) PMID:17038517
